Organism: Macaca mulatta
Source: Gene Ontology annotations
Aspect: biological process
Evidence codes: IEA electronic annotation

Genes annotated directly (1):
- USP25 (ubiquitin specific peptidase 25): involved in, IEA

GO term: negative regulation of interleukin-17-mediated signaling pathway
Any process that stops, prevents or reduces the frequency, rate or extent of interleukin-17-mediated signaling pathway.
Identifier: GO:1903882
Synonyms: down regulation of IL-17-mediated signaling pathway; down regulation of IL-17-mediated signalling pathway; down regulation of interleukin-17-mediated signaling pathway; down regulation of interleukin-17-mediated signalling pathway; down-regulation of IL-17-mediated signaling pathway; down-regulation of IL-17-mediated signalling pathway
Parent terms: is a negative regulation of cytokine-mediated signaling pathway; is a regulation of interleukin-17-mediated signaling pathway
Regulates: negatively regulates interleukin-17-mediated signaling pathway
